# hsa-miR-613

Organism: Homo sapiens
Source: Harmonizome dataset MiRTarBase microRNA Targets
Set type: microRNA
Association: target gene-microRNA associations from low-throughput or high-throughput microRNA targeting studies
Measurement: association by data aggregation

microRNA 613. microRNAs (miRNAs) are short (20-24 nt) non-coding RNAs that are involved in post-transcriptional regulation of gene expression in multicellular organisms by affecting both the stability and translation of mRNAs. miRNAs are transcribed by RNA polymerase II as part of capped and polyadenylated primary transcripts (pri-miRNAs) that can be either protein-coding or non-coding. The primary transcript is cleaved by the Drosha ribonuclease III enzyme to produce an approximately 70-nt stem-loop precursor miRNA (pre-miRNA), which is further cleaved by the cytoplasmic Dicer ribonuclease to generate the mature miRNA and antisense miRNA star (miRNA*) products. The mature miRNA is incorporated into a RNA-induced silencing complex (RISC), which recognizes target mRNAs through imperfect base pairing with the miRNA and most commonly results in translational inhibition or destabilization of the target mRNA. The RefSeq represents the predicted microRNA stem-loop. [provided by RefSeq, Sep 2009] (NCBI Entrez Gene Database, 693198)

Genes (1):
NR1H3

Link: http://mirtarbase.mbc.nctu.edu.tw/php/detail.php?mirtid=MIRT006068
